TMEM178B (Homo sapiens): relations recorded in curated interaction databases

TMEM178B interacts with TNIP2 (IntAct/BioGRID) [PMID 30561431]; TRAF2 (IntAct/BioGRID) [PMID 30561431].